Gene list: GOMF_GUANYLATE_CYCLASE_ACTIVITY
Species: Homo sapiens
Database: MSigDB 2026.2.Hs, GO molecular function
Description: guanylate cyclase activity
Exact source: GO:0004383

Members (8):
GUCY2D, GUCY1A1, GUCY2C, GUCY2F, NPR2, GUCY1A2, GUCY1B1, NPR1
